Warburg micro syndrome 1
Rattus norvegicus, Rat Genome Database disease ontology annotations

A Warburg micro syndrome characterized by microcephaly, microphthalmia, microcornea, congenital cataracts, optic atrophy, cortical dysplasia, in particular corpus callosum hypoplasia, severely impaired intellectual development, spastic diplegia, and hypogonadism that has material basis in autosomal recessive inheritance of homozygous or compound heterozygous mutation in the RAB3GAP1 gene on chromosome 2q21.

Identifier: DOID:0110716
Synonyms: Micro Syndrome 1; WARBM1
Parent terms: is a Warburg micro syndrome
Evidence codes: ISO sequence orthology

Genes annotated directly (1):
- Rab3gap1 (RAB3 GTPase activating protein catalytic subunit 1): ISO from OMIM; ISO from ClinVar PMID:15216542
